Factor: ADCYAP1 (adenylate cyclase activating polypeptide 1)
Species: Homo sapiens
Database: GTRD 20.06
Method: at least one ChIP-seq meta-cluster of the factor in the promoter, -1000 to +100 bp from the transcription start site

Bound genes (15):
- LCN8 (lipocalin 8)
- HMGA2-AS1 (HMGA2 antisense RNA 1)
- NKD2 (NKD inhibitor of Wnt signaling pathway 2)
- RN7SL241P (RNA, 7SL, cytoplasmic 241, pseudogene)
- EHBP1L1 (EH domain binding protein 1 like 1)
- TMEFF2 (transmembrane protein with EGF like and two follistatin like domains 2)
- WDR82 (WD repeat domain 82)
- HSD52 (uncharacterized LOC729467)
- AL157786.1
- LINC01547 (long independently transcribed non-coding RNA 1547)
- AL844908.1
- LOC124904882 (uncharacterized LOC124904882)
- GLYCTK (glycerate kinase)
- MARK2P19 (MARK2 pseudogene 19)
- DIP2A (DIP2 acetate--CoA ligase A)
